GO term: positive regulation of hormone biosynthetic process
Species: Rattus norvegicus
Database: Gene Ontology annotations
Description: Any process that activates or increases the frequency, rate or extent of the chemical reactions and pathways resulting in the formation of hormones.
Identifier: GO:0046886
Synonyms: positive regulation of hormone anabolism; positive regulation of hormone biosynthesis; positive regulation of hormone formation; positive regulation of hormone synthesis; up regulation of hormone biosynthetic process; up-regulation of hormone biosynthetic process
Parent terms: is a positive regulation of biosynthetic process; is a positive regulation of hormone metabolic process; is a regulation of hormone biosynthetic process
Regulates: positively regulates hormone biosynthetic process
Child terms with annotated genes: positive regulation of steroid hormone biosynthetic process (12); positive regulation of progesterone biosynthetic process (1)
Aspect: biological process
Evidence codes: IDA direct assay; ISO sequence orthology; ISS sequence or structural similarity

Genes annotated directly (4):
- Arnt (aryl hydrocarbon receptor nuclear translocator): involved in, ISO
- Egr1 (early growth response 1): involved in, ISS; ISO
- Hif1a (hypoxia inducible factor 1 subunit alpha): involved in, ISO
- Lhcgr (luteinizing hormone/choriogonadotropin receptor): involved in, IDA PMID:3026357

Further genes annotated to more specific terms (13):
Cyp17a1, Dab2, Mc2r, Igf1, Gh1, Nr5a2, Por, Pomc, Wnt4, Bmp6, Igf1r, Ppargc1a, Igf2
